microRNA set: regulation of developmental pigmentation (GO:0048070)
Species: Homo sapiens
Database: miEAA, GO Annotations indirect mature

microRNAs (28):
hsa-miR-1827, hsa-miR-199a-3p, hsa-miR-199b-3p, hsa-miR-219b-3p, hsa-miR-26b-5p, hsa-miR-302f, hsa-miR-30a-5p, hsa-miR-30b-5p, hsa-miR-30c-5p, hsa-miR-30d-5p, hsa-miR-30e-5p, hsa-miR-3129-5p, hsa-miR-32-3p, hsa-miR-3689d, hsa-miR-4266, hsa-miR-4695-5p, hsa-miR-4722-5p, hsa-miR-4768-3p, hsa-miR-4779, hsa-miR-545-5p, hsa-miR-6134, hsa-miR-6808-5p, hsa-miR-6851-5p, hsa-miR-6880-5p, hsa-miR-6893-5p,
hsa-miR-7847-3p, hsa-miR-940, hsa-miR-98-5p
